Curated Gene Ontology annotations of one organism
Evidence codes: IDA direct assay; ISS sequence or structural similarity

deoxycytidylate 5-hydroxymethyltransferase activity (molecular function, GO:0047153)
- 42 (Deoxycytidylate 5-hydroxymethyltransferase): enables, ISS

adhesion receptor-mediated virion attachment to host cell (biological process, GO:0098671)
- 38 (Receptor-recognizing protein gp38): involved in, IDA PMID:3536849

Organism: Escherichia phage T2
